GO term: deoxycytidine catabolic process
Species: Schizosaccharomyces pombe
Database: Gene Ontology annotations
Description: The chemical reactions and pathways resulting in the breakdown of deoxycytidine, 2-deoxyribosylcytosine, one of the four major nucleosides of DNA.
Identifier: GO:0006217
Synonyms: deoxycytidine breakdown; deoxycytidine catabolism; deoxycytidine degradation
Parent terms: is a deoxycytidine metabolic process; is a pyrimidine deoxyribonucleoside catabolic process
Aspect: biological process
Evidence codes: IBA biological aspect of ancestor

Genes annotated directly (1):
- cdd1 (cytidine deaminase Ccd1): involved in, IBA
